Therapeutic Target Database, successful target

Drugs by highest clinical status
Approved: Desirudin Recombinant (modulator); Human prothrombin complex concentrate (modulator); Argatroban (inhibitor); Lepirudin (inhibitor); Anisindione (modulator); ATryn antithrombin (modulator); Dabigatran (inhibitor); Pyridoxal Phosphate (inhibitor); Bivalirudin (inhibitor); Ximelegatran (inhibitor)
Phase 4: Hirudin (inhibitor)
Phase 3: MELAGATRAN (inhibitor)
Phase 2/3: SR-123781A (modulator)
Phase 2: EFEGATRAN SULFATE HYDRATE (inhibitor); Recombinant RGD-hirudin (modulator); NU-172 (inhibitor); LB-30870 (inhibitor); Pegmusirudin (modulator); Odiparcil (inhibitor); TF0023 (inhibitor); EP-217609 (modulator)
Phase 1: RWJ-671818 (modulator); DP-4088 (inhibitor); AZD-8165 (inhibitor); Solulin (modulator); SSR-128428 (modulator); EP-42675 (modulator)
Withdrawn from market: Ximelagatran (inhibitor)
Discontinued in Phase 2: SSR-182289 (inhibitor); Vasoflux (inhibitor); AZD0837 (inhibitor); INOGATRAN (modulator); Napsagatran (inhibitor); Dermolastin (inhibitor)
Discontinued in Phase 1: BCX-1470 (inhibitor); CVS-1123 (inhibitor); CJC-1004 (inhibitor); GW-473178 (inhibitor); Licostinel (inhibitor); UK-156406 (inhibitor); S-18326 (inhibitor); MPC-0920 (inhibitor); ARC-183
Terminated: Efegatran (inhibitor); SR-80027A (inhibitor); L-373890 (inhibitor); BCH-2763 (inhibitor); BMS-189664 (inhibitor); CVS-995 (inhibitor); L-374,087 (inhibitor); PPACK (inhibitor); LB30057 (inhibitor); GS-522 (inhibitor); Org-34092 (inhibitor); Hementin (inhibitor); DuP 714 (inhibitor)
Investigative: Bbs-Arg-(D-Pip)-Gly-S-(GS)3-Gly-Hir (inhibitor); CHLORODYSINOSIN A (inhibitor); METHYL-PHE-PRO-AMINO-CYCLOHEXYLGLYCINE (inhibitor); S-2238 (inhibitor); Hemi-Babim (inhibitor); TB-102 (modulator); Beta-phenyl-D-phenylalanyl-N-propyl-L-prolinamide (inhibitor); Lysophosphotidylserine (inhibitor); Heparin-Cantithrombin III (inhibitor); VE-04051645 (inhibitor); Bbs-Arg-(D-Pip)-Gly-S-(GS)7-Gly-Hir (inhibitor); D-leucyl-N-(4-carbamimidoylbenzyl)-L-prolinamide (inhibitor); N4-(N,N-diphenylcarbamoyl)-aminoguanidine (inhibitor); Tumor vascular thrombogen (modulator); 6-(2-HYDROXY-CYCLOPENTYL)-7-OXO-HEPTANAMIDINE (inhibitor); Enoxaprin (inhibitor); Bbs-Arg-(D-Pip)-Gly-S-(GS)11-Gly-Hir (inhibitor); Bbs-Arg-(D-Pip)-Gly-S-(GS)5-Gly-Hir (inhibitor); BENZOTHIAZOLE (inhibitor); Vitamin K (cofactor); D-phenylalanyl-N-(3-fluorobenzyl)-L-prolinamide (inhibitor); D-phenylalanyl-N-benzyl-L-prolinamide (inhibitor); Melogatran (inhibitor); Haempatch (inhibitor); 4-[3-(4-CHLOROPHENYL)-1H-PYRAZOL-5-YL]PIPERIDINE (inhibitor); Bbs-Arg-(D-Pip)-Gly-S-(GS)13-Gly-Hir (inhibitor); AC-(D)PHE-PRO-BOROHOMOLYS-OH (inhibitor); Cyclotheonamide E5 (inhibitor); Bbs-Arg-(D-Pip)-Gly-S-(GS)1-Gly-Hir (inhibitor); Cyclotheonamide E (inhibitor); 4-TERT-BUTYLBENZENESULFONIC ACID (inhibitor); 1-(HYDROXYMETHYLENEAMINO)-8-HYDROXY-OCTANE (inhibitor); AC-(D)PHE-PRO-BOROHOMOORNITHINE-OH (inhibitor); TB-101 (modulator); OSCILLARIN (inhibitor); Desirudine (inhibitor); L-370,518 (inhibitor); bufrudin (modulator); Methyl L-phenylalaninate (inhibitor); D-phenylalanyl-N-(3-methylbenzyl)-L-prolinamide (inhibitor); Bbs-Arg-(D-Pip)-Gly-(SPH(pY)EKVS)-Gly-Hir (inhibitor); Cyclotheonamide E4 (inhibitor); 2-NAPHTHALENESULFONIC ACID (inhibitor); 4-(2,5-DIAMINO-5-HYDROXY-PENTYL)-PHENOL (inhibitor); D-phenylalanyl-N-(3-chlorobenzyl)-L-prolinamide (inhibitor); Bbs-Arg-(D-Pip)-Gly-(SPHYEKVS)-Gly-Hir (inhibitor); D-leucyl-N-(3-chlorobenzyl)-L-prolinamide (inhibitor); LB30812 (inhibitor); AC-(D)PHE-PRO-BOROLYS-OH (inhibitor); Bbs-Arg-(D-Pip)-Gly-(EQKLISEEDL)-Gly-Hir (inhibitor); COCHINCHINENIN B (inhibitor); DYSINOSIN A (inhibitor); SC-79407 (inhibitor); Bbs-Arg-(D-Pip)-Gly-S-(GS)9-Gly-Hir (inhibitor); COCHINCHINENENE B (inhibitor); CVS-1578 (modulator); L-375378 (inhibitor); 5-desgalloylstachyurin (inhibitor); GR-133686 (inhibitor); RWJ-50353 (inhibitor)
Investigative: Tellimagrandin II (inhibitor); 4-hydroxyphenylpyruvic acid (inhibitor); CASUARIIN (inhibitor); BMS-740808 (inhibitor); CRA_8696 (inhibitor); Beta-(2-Naphthyl)-Alanine (inhibitor); 3-chlorophenyl 2-oxo-2H-chromene-3-carboxylate (inhibitor); Macrocyclic tripeptide motif (inhibitor); (4-nitro-1H-pyrazol-1-yl)(o-tolyl)methanone (inhibitor); 4-iodobenzo[b]thiophene 2-carboxamidine; (4-nitro-1H-pyrazol-1-yl)(phenyl)methanone (inhibitor); Gamma-Carboxy-Glutamic Acid (inhibitor); (3-nitro-1H-pyrazol-1-yl)(phenyl)methanone (inhibitor); 4-(3,4-Diethoxy-benzylamino)-benzamidine (inhibitor); BMS-344577 (inhibitor); 2-nas-phe(3-am)-4-(2-guanidinoethyl)piperidine (inhibitor); Pedunculagin (inhibitor); 1,2,3,4,6-penta-O-galloyl-beta-D-glucose (inhibitor); 4-(4-Benzyloxy-3-methoxy-benzylamino)-benzamidine (inhibitor); (4-bromo-1H-pyrazol-1-yl)(p-tolyl)methanone (inhibitor); (3-nitro-1H-pyrazol-1-yl)(p-tolyl)methanone (inhibitor); 1-benzoyl-N-phenyl-1H-pyrazole-3-carboxamide (inhibitor); D-Pro-Phe-Arg chloromethyl ketone (inhibitor); RAZAXABAN (inhibitor); (3,4-dichlorophenyl)(1H-pyrazol-1-yl)methanone (inhibitor); 2-(2-Hydroxy-phenyl)-1H-indole-5-carboxamidine (inhibitor)

Function: Thrombin, which cleaves bonds after Arg and Lys, converts fibrinogen to fibrin and activates factors V, VII, VIII, XIII, and, in complex with thrombomodulin, protein C. Functions in blood homeostasis, inflammation and wound healing.
EC number: EC 3.4.21.5
Class: Peptidase
Synonyms: Prothrombin; Coagulation factor II
Gene: F2
Target: Coagulation factor IIa (F2)
